microRNA set: positive regulation of receptor biosynthetic process
Species: Homo sapiens
Database: miEAA, miRPathDB GO Biological process mature

microRNAs (5):
hsa-miR-199a-5p, hsa-miR-145-5p, hsa-miR-22-3p, hsa-miR-106b-3p, hsa-miR-33a-5p
